# POU5F2 (POU domain class 5, transcription factor 2)

Organism: Homo sapiens
Source: ChEA3 tissue library, retina
Content: genes co-expressed with the factor in samples of this tissue

Co-expressed genes (300):
RP11-484L7.2, TIGD1, RP11-453N18.1, ACSBG1, TEX35, RP11-10O17.1, SLC22A25, DELEC1, ASPA, B4GALNT2, RP11-124L9.2, AL365202.1, SFXN2, NOPCHAP1, PRDM14, LCN15, POLR2J2, LIN28A, RP11-484L7.1, PCDHGA8, TECRL, VPS13B, DLEU1, PGBD2, AC007040.11,
RASEF, XRCC2, TSEN2, RP11-551L14.4, CARINH, SERPINA10, PLG, SUCLG2P4, CCDC38, F2RL3, RPAP2, PUS7L, FABP2, C2orf92, KIAA1328, CFL1P1, KLRG1, RP11-308D16.2, ESYT3, C2orf81, AC010980.2, ENPP7P8, ANKUB1, SZT2, FER,
INTU, ZNF26, ZBP1, CLLU1, EFCAB3, RP11-646I6.3, CCDC90B, MTCYBP14, TMPRSS12, HLA-DQA1, CYP1A2, RP11-454F8.2, ZNF37A, METTL8, ZBTB8B, LCLAT1, AP002962.1, ODF2L, SPP2, CTD-2206N4.4, AC000367.1, TMEM236, LHFPL5, ASB3, MCM9,
HACD4, ERVW-1, ADAM32, FAM241A, CYP3A5, NXNL2, FER1L5, AMD1P4, SRD5A1, FAM151B, RHD, STK31, IZUMO1, LDHAL6CP, INSL6, RP11-15J10.8, SPATA6L, HTR3B, AC010287.1, SOD2, GK5, ADGRD1, ZNF891, TTC34, CASP16P,
TMEM213, ESR2, FAM228B, RP11-64D22.1, IGFL2, RBM28, CFAP69, EFCAB5, NEDD4, AFG1L, FRK, C4orf17, RP11-820K3.3, MOGAT3, GBP5, TAMM41, LRRC74B, KIAA2012, RP5-1198O20.5, RPS6KA5, CLN5, ZNF788P, IGSF6, TMPRSS11B, CPN2,
PGM5P2, CSPG4P12, ZNF445, AKR7L, GTSF1, PCDHB1, ZC3H12D, CFAP74, CFAP251, ACBD7, MRPS5, UBE3D, ANKRD20A5P, HNRNPA1P54, RP11-386I23.1, KHDC1, SPRYD4, ARHGEF38, CYB5R4, HSPBAP1, CFLAR, CLEC2D, ZNF471, TAF8, HINFP,
SLC35A3, SFT2D2, RP11-15G8.1, MTO1, ZNF37BP, TMC2, CATIP, NBPF9, CATSPERB, SLC35E3, RP11-9J18.1, RP11-536C10.3, KPNA5, ZNF169, RP11-203I2.2, RP11-229P13.2, TCEANC2, FBXW12, ZG16, RP11-226E21.4, RP11-568K15.1, SLC22A20P, KYNU, PTGIR, TPH2,
HELB, RDH16, AP4S1, ZBTB25, CD6, TPTE2P2, SLC3A1, ZC3H11D, HLA-L, MIPOL1, ALG11, LAX1, RP11-44D5.1, RILPL2, CC2D2B, OAZ3, SMIM31, AGO3, PCDHA4, SIGLEC8, CLEC4E, DHRS2, FSIP2, PTPRVP, SCART1,
CHST12, CMSS1, NME7, KLLN, MBD5, KLRD1, NANOG, CYB5R5, LILRA2, CAPS, APELA, MTRFR, SPINK9, WDPCP, METTL6, DUSP19, CCDC30, RP11-402K9.1, AC004980.9, RP11-111M22.2, KCNV1, SLC5A9, CCDC83, TTC7B, WDR97,
C12orf60, NOX5, CCDC125, NFX1, IKZF3, GOLGA2P11, CDKL1, SYCP1, BIN2P1, C15orf40, LRRD1, CTCFL, ZNF850, NUBPL, FBXO24, RP11-483G21.3, XAF1, MPV17L, MARCKSL1P2, MYORG, FAM111B, CCDC122, GABPB2, TRIM73, CEP43,
RP11-307A17.2, PLA2G4F, SCRG1, USHBP1, OR7A5, DYNAP, CYP46A1, LTO1, TPCN2, LINC00680, ADAT2, A1BG, METTL21A, CCDC169, ZNF66, MCPH1, BTBD9, MORC4, FBXO15, DNTTIP2, AC004076.7, RP11-749H20.3, EPPIN, NUDT16L2P, DNAH12,
FOXL2NB, SULT1C5P, RP5-1063M23.3, CHP2, LILRB4, RP11-44F14.1, EPS15P1, RGS13, SLCO4C1, SLC25A34, CTD-2521M24.4, BEST3, CCDC144A, FFAR2, CDK4P1, CTD-3088G3.8, FIRRM, HYKK, MARVELD3, VWA5B1, SLC22A11, ZDHHC15, UNC80, FAM153CP, CSMD3
